GO term: negative regulation of neurotrophin TRK receptor signaling pathway
Species: Canis lupus familiaris
Database: Gene Ontology annotations
Description: Any process that stops, prevents, or reduces the frequency, rate or extent of the neurotrophin TRK receptor signaling pathway.
Identifier: GO:0051387
Synonyms: down regulation of nerve growth factor receptor signaling pathway; down-regulation of nerve growth factor receptor signaling pathway; downregulation of nerve growth factor receptor signaling pathway; negative regulation of nerve growth factor receptor signalling pathway; negative regulation of NGF receptor signaling pathway; negative regulation of NGF receptor signalling pathway
Parent terms: is a negative regulation of signal transduction; is a regulation of neurotrophin TRK receptor signaling pathway; is a negative regulation of cellular response to growth factor stimulus
Regulates: negatively regulates neurotrophin TRK receptor signaling pathway
Aspect: biological process
Evidence codes: IEA electronic annotation

Genes annotated directly (2):
- AGT (angiotensinogen): involved in, IEA
- AGTR2 (angiotensin II receptor type 2): involved in, IEA
